Organism: Bos taurus
Source: Gene Ontology annotations
Aspect: biological process
Evidence codes: IDA direct assay; IEA electronic annotation

Genes annotated directly (2):
- PCYOX1L: involved in, IEA
- PCYOX1: involved in, IDA PMID:9287348; IEA

GO term: prenylcysteine catabolic process
The chemical reactions and pathways resulting in the breakdown of prenylcysteine, 3-methyl-2-buten-1-yl-cysteine, a derivative of the amino acid cysteine formed by the covalent addition of a prenyl residue.
Identifier: GO:0030328
Synonyms: prenylcysteine breakdown; prenylcysteine catabolism; prenylcysteine degradation
Parent terms: is a modified amino acid catabolic process
